Variola virus hypothetical protein (gene: A51R)
Homo sapiens, Enrichr library Virus-Host PPI P-HIPSTer 2020

Set type: human proteins that interact, or are predicted to interact, with a virus or viral protein
Resource: http://phipster.org/

Genes (30):
- APP (amyloid beta precursor protein)
- B2M (beta-2-microglobulin)
- BAG3 (BAG cochaperone 3)
- CCS (copper chaperone for superoxide dismutase)
- CD8A (CD8 subunit alpha)
- CUL1 (cullin 1)
- CUL3 (cullin 3)
- ELAVL1 (ELAV like RNA binding protein 1)
- EP300 (EP300 lysine acetyltransferase)
- FN1 (fibronectin 1)
- GRB2 (growth factor receptor bound protein 2)
- KIR3DS1 (killer cell immunoglobulin like receptor, three Ig domains and short cytoplasmic tail 1)
- LILRB1 (leukocyte immunoglobulin like receptor B1)
- LILRB2 (leukocyte immunoglobulin like receptor B2)
- PSMD4 (proteasome 26S subunit ubiquitin receptor, non-ATPase 4)
- SFN (stratifin)
- SMC3 (structural maintenance of chromosomes 3)
- SOD1 (superoxide dismutase 1)
- SOD3 (superoxide dismutase 3)
- SRC (SRC proto-oncogene, non-receptor tyrosine kinase)
- STAT1 (signal transducer and activator of transcription 1)
- STAT3 (signal transducer and activator of transcription 3)
- TP53 (tumor protein p53)
- VCAM1 (vascular cell adhesion molecule 1)
- YWHAB (tyrosine 3-monooxygenase/tryptophan 5-monooxygenase activation protein beta)
- YWHAE (tyrosine 3-monooxygenase/tryptophan 5-monooxygenase activation protein epsilon)
- YWHAG (tyrosine 3-monooxygenase/tryptophan 5-monooxygenase activation protein gamma)
- YWHAH (tyrosine 3-monooxygenase/tryptophan 5-monooxygenase activation protein eta)
- YWHAQ (tyrosine 3-monooxygenase/tryptophan 5-monooxygenase activation protein theta)
- YWHAZ (tyrosine 3-monooxygenase/tryptophan 5-monooxygenase activation protein zeta)
